# Infarction Middle Cerebral Artery

Organism: Rattus norvegicus
Source: miEAA, miRWalk Diseases mature

microRNAs (76):
rno-miR-223-3p, rno-miR-30e-5p, rno-miR-214-3p, rno-let-7i-3p, rno-miR-34a-5p, rno-miR-301a-3p, rno-miR-138-5p, rno-miR-29c-3p, rno-miR-101a-3p, rno-miR-30a-3p, rno-miR-293-5p, rno-miR-139-5p, rno-miR-290, rno-miR-21-5p, rno-miR-124-3p, rno-miR-374-5p, rno-miR-25-3p, rno-miR-9a-5p, rno-miR-99b-5p, rno-miR-30c-5p, rno-miR-215, rno-miR-132-3p, rno-miR-664-3p, rno-miR-130a-3p, rno-miR-92a-3p,
rno-miR-23a-3p, rno-let-7d-3p, rno-miR-494-3p, rno-miR-98-5p, rno-miR-382-5p, rno-miR-145-5p, rno-miR-26b-5p, rno-miR-328a-3p, rno-miR-129-5p, rno-miR-409a-3p, rno-miR-100-5p, rno-miR-327, rno-let-7c-5p, rno-miR-543-5p, rno-miR-185-5p, rno-miR-298-5p, rno-miR-29b-3p, rno-miR-320-3p, rno-miR-30a-5p, rno-miR-29a-3p, rno-let-7f-5p, rno-let-7a-5p, rno-miR-204-5p, rno-miR-342-5p, rno-miR-24-3p,
rno-miR-7a-5p, rno-miR-125a-5p, rno-miR-383-5p, rno-miR-181b-5p, rno-let-7d-5p, rno-let-7e-3p, rno-miR-331-3p, rno-miR-150-5p, rno-miR-497-5p, rno-miR-23b-3p, rno-miR-30b-5p, rno-miR-292-5p, rno-miR-338-3p, rno-miR-485-5p, rno-miR-322-5p, rno-miR-134-5p, rno-let-7i-5p, rno-let-7e-5p, rno-miR-99a-5p, rno-miR-324-5p, rno-miR-101b-3p, rno-let-7b-3p, rno-miR-27a-3p, rno-miR-218a-5p, rno-miR-342-3p,
rno-let-7b-5p
